Organism: Homo sapiens
Source: miEAA, miRTarBase mature

microRNAs (1):
hsa-miR-103a-3p

microRNA set: SYS1
